# ASAP2

Organism: Homo sapiens
Source: miEAA, miRTarBase mature

microRNAs (13):
hsa-miR-548j-3p, hsa-miR-218-5p, hsa-miR-375-3p, hsa-miR-548aj-3p, hsa-miR-3613-3p, hsa-miR-618, hsa-miR-548am-3p, hsa-miR-548ah-3p, hsa-miR-548aq-3p, hsa-miR-548ae-3p, hsa-miR-4672, hsa-miR-6768-5p, hsa-miR-548x-3p
